Compound: PD178100
Species: Homo sapiens
Database: Probes & Drugs

Targets (6):
- APH1A (aph-1A gamma-secretase subunit): biochemical pActivity 5.88
- APH1B (aph-1B gamma-secretase subunit): biochemical pActivity 5.88
- NCSTN (nicastrin): biochemical pActivity 5.88
- PSEN1 (presenilin 1): biochemical pActivity 5.88
- PSEN2 (presenilin 2): biochemical pActivity 5.88
- PSENEN (presenilin enhancer, gamma-secretase subunit): biochemical pActivity 5.88
